Metastatic glioma
Homo sapiens, DisGeNET, all sources

UMLS: C1328402
Class: Neoplastic Process

Score below 0.1, mostly text-mined (6):
PIK3CA PIK3CB PIK3CD PIK3CG KDM6B LINC00673
